Phenotype: Reduced 3-beta-hydroxysteroid-delta-5-desaturase activity in cultured fibroblasts
Species: Homo sapiens
Database: Human Phenotype Ontology gene annotations
Description: Activity of 3-beta-hydroxysteroid-delta-5-desaturase, also known as Sterol C5-desaturase (EC 1.3.3.2), or SC5D below the lower limit of normal in cultured fibroblasts.
Identifier: HP:6000199
Parent terms: is a Abnormal enzyme activity in cultured fibroblasts

Genes with this phenotype in their diseases (1):
- SC5D (sterol-C5-desaturase): lathosterolosis (OMIM:607330, 2/2)
